Gene list: LINC02375
Species: Homo sapiens
Database: Enrichr library lncHUB lncRNA Co-Expression
Set type: genes whose expression correlates most with the named gene across public RNA-seq samples
Resource: https://amp.pharm.mssm.edu/lnchub/

Genes (100):
ACAT1 AMPD3 ANKRD9 ARL6 ATP6AP2 ATP6V0A4 ATP6V0C ATP6V0D2 ATP6V1A ATP6V1B1 ATP6V1D ATP6V1G3 BSND C3orf18 CA12 CKMT2 CLCNKB CLDN8 CLNK CNTNAP5 CR1L DEFB1 DGLUCY DMRT2 DUSP15
ERP27 FAM186A FGF9 FOXI1 FOXI2 GALNT17 GNA11 GPRC6A HAGHL HCN2 HEPACAM2 HSD11B2 IDH3A INPP5J INSYN1 KATNAL2 KIF13B KIF21A KLHL3 KLK15 KRTAP5-8 LAMB4 LIN7A LOC107983987 LRIT3
LRRC14B MDFIC2 MOB1B MUC20 MYO1H MYZAP NKX6-1 NNT NRG2 ODAD3 OGDH OGDHL OR1L8 OXCT1 PACRG PLA2G4F PLCG2 PLCL2 PPARGC1A PRDM4 PRDM9 PRKAG2 PVALB PXK RHBG
RNF152 RTP2 SCIN SLC39A13 SLC43A2 SLC4A1 SMIM34 SMIM5 STAP1 SYT17 TANGO2 TBC1D1 TBC1D14 TFCP2L1 TIMD4 TMEM129 TMEM213 TMEM255A TMEM38A TMEM51 TMEM61 TRIM50 TSPAN5 ZC3H11D ZDHHC23
